Curated Gene Ontology annotations of one organism
Evidence codes: ISS sequence or structural similarity

mitochondrial inner membrane (cellular component, GO:0005743)
- MT-CYB (Cytochrome b): located in, ISS

Organism: Napaeozapus insignis
